microRNA set: GO0008553 hydrogen exporting atpase activity phosphorylative mechanism
Species: Homo sapiens
Database: miEAA, miRWalk GO mature

microRNAs (33):
- hsa-let-7f-5p
- hsa-miR-1-3p
- hsa-miR-101-3p
- hsa-miR-125b-5p
- hsa-miR-128-3p
- hsa-miR-130b-3p
- hsa-miR-151a-5p
- hsa-miR-155-5p
- hsa-miR-16-5p
- hsa-miR-17-5p
- hsa-miR-18a-3p
- hsa-miR-193b-3p
- hsa-miR-19b-3p
- hsa-miR-221-3p
- hsa-miR-24-3p
- hsa-miR-30a-5p
- hsa-miR-30c-5p
- hsa-miR-3200-3p
- hsa-miR-320a-3p
- hsa-miR-320b
- hsa-miR-324-3p
- hsa-miR-324-5p
- hsa-miR-331-3p
- hsa-miR-339-3p
- hsa-miR-374b-5p
- hsa-miR-423-5p
- hsa-miR-615-3p
- hsa-miR-629-3p
- hsa-miR-652-3p
- hsa-miR-744-5p
- hsa-miR-9-5p
- hsa-miR-92a-3p
- hsa-miR-93-5p
